Organism: Rattus norvegicus
Source: Alliance of Genome Resources disease annotations
Evidence codes: IEA electronic annotation

Associated genes (1):
- Smc1a (structural maintenance of chromosomes 1A): implicated via orthology, IEA based on SMC1A (Hsa)

Disease: developmental and epileptic encephalopathy 85
A developmental and epileptic encephalopathy characterized by onset of severe refractory seizures in the first year of life, global developmental delay with impaired intellectual development and poor or absent speech, and dysmorphic facial features that has material basis in heterozygous mutation in the SMC1A gene on chromosome Xp11.
Identifier: DOID:0070380
Synonyms: DEE85; developmental and epileptic encephalopathy-85 with or without midline brain defects; early infantile epileptic encephalopathy 85; early infantile epileptic encephalopathy 85, with or without midline brain defects; EIEE85
Parent terms: is a early infantile epileptic encephalopathy; is a X-linked dominant disease; is a developmental and epileptic encephalopathy
